Organism: Homo sapiens
Source: Harmonizome dataset HMDB Metabolites of Enzymes
Set type: metabolite
Association: protein-metabolite associations by manual literature curation
Measurement: association by literature curation

Genes (34):
- APOA1 (apolipoprotein A1)
- APOA4 (apolipoprotein A4)
- APOA5 (apolipoprotein A5)
- APOB (apolipoprotein B)
- APOC3 (apolipoprotein C3)
- APOE (apolipoprotein E)
- CD36 (CD36 molecule (CD36 blood group))
- CEL (carboxyl ester lipase)
- CES1 (carboxylesterase 1)
- CETP (cholesteryl ester transfer protein)
- CPT1A (carnitine palmitoyltransferase 1A)
- CPT1B (carnitine palmitoyltransferase 1B)
- CPT2 (carnitine palmitoyltransferase 2)
- DGAT1 (diacylglycerol O-acyltransferase 1)
- DGAT2 (diacylglycerol O-acyltransferase 2)
- LIPA (lipase A, lysosomal acid type)
- LIPC (lipase C, hepatic type)
- LIPE (lipase E, hormone sensitive type)
- LIPF (lipase F, gastric type)
- LIPG (lipase G, endothelial type)
- LPL (lipoprotein lipase)
- MGLL (monoglyceride lipase)
- MOGAT1 (monoacylglycerol O-acyltransferase 1)
- MOGAT2 (monoacylglycerol O-acyltransferase 2)
- MOGAT3 (monoacylglycerol O-acyltransferase 3)
- MTTP (microsomal triglyceride transfer protein)
- P4HB (prolyl 4-hydroxylase subunit beta)
- PLB1 (phospholipase B1)
- PNLIP (pancreatic lipase)
- PNLIPRP1 (pancreatic lipase related protein 1)
- PNLIPRP2 (pancreatic lipase related protein 2 (gene/pseudogene))
- PNPLA3 (patatin like domain 3, 1-acylglycerol-3-phosphate O-acyltransferase)
- PNPLA4 (patatin like domain 4, phospholipase and triacylglycerol lipase)
- SLC27A1 (solute carrier family 27 member 1)

Gene set: TG(18:2(9Z,12Z)/16:1(9Z)/18:2(9Z,12Z))
Link: http://www.hmdb.ca/metabolites/HMDB52516
